Organism: Homo sapiens
Source: Enrichr library Rare Diseases AutoRIF ARCHS4 Predictions
Set type: genes associated with a disease
Resource: https://amp.pharm.mssm.edu/geneshot/

Genes (200):
CYP7A1, CES2, FGA, GLYCTK, FGB, MISP, INHBC, ACOT12, AGXT2, MTND4P20, MBL2, GJB1, CFHR3, APCS, CMBL, SLC38A3, ORM1, UROC1, PC, TDO2, GLYAT, AGXT, CYP2J2, UGT2B4, C9,
HNF4A, TAT, ALB, DAO, DIO1, HAO1, REEP6, NR1I2, PLA2G12B, F7, PGLYRP2, ALDOB, FGL1, MAOB, HPD, TMPRSS6, HGFAC, AKR1C4, APOC4, AMBP, A1CF, APOC2, VTN, RP4-608O15.3, CYP2C18,
SERPINA1, CYP2C9, OTC, PLG, SEC16B, AFM, C4BPA, CPB2, ASS1, HPX, F12, C6, PON1, ADH4, A1BG, ACOX2, EHHADH, OAF, F9, ABCG8, PLGLB2, GPT, TST, TMEM82, PROC,
BAAT, SERPINC1, BHMT, SLC10A1, KLKB1, F2, SAA4, AADAC, NAT2, SLC39A5, BHMT2, RP11-400G3.5, ACSM2A, MST1, CLRN3, ABCB4, ANGPTL3, ENTPD5, GCGR, LPA, CREB3L3, CFHR5, IGFALS, AC236040.1, SELENOP,
POR, UGT2B15, RBP4, APOF, NR1H4, APOC1, SLC28A1, SERPINA4, GBP7, C3P1, CFB, C2, HPR, TM4SF5, CFHR2, ADH6, AKR7A3, MAT1A, CCL15-CCL14, FTCD, APOC3, C8B, SLC22A1, ANG, MTTP,
MTARC2, UGT2B7, APOC4-APOC2, ITIH4, CYP4A11, FMO3, CYP2A6, CYP2D6, HPN, GYS2, SHMT1, RP5-966M1.6, MASP2, CFHR1, PCK1, HP, KHK, UGT1A9, ADH1C, GNMT, SLC25A47, HRG, MGAT4B, C8A, ACSM2B,
ASGR2, GBA3, ITIH1, CYP2B6, GLYATL1, FETUB, SDS, PAH, HAO2, TMEM176A, CYP4F12, ALDH4A1, HABP2, PRODH2, PCK2, SLCO1B1, ARG1, UGT1A3, UGT2B10, CYP8B1, ADH1A, C8G, SLC27A2, CYP2C8, APOA5,
CYP4A22, ABCB11, ACY1, PRAP1, MOGAT2, SLC2A2, F13B, CFHR4, F11, CYP2E1, APOH, UGT1A4, RBP5, HSD17B6, SLC17A4, CYP4F2, G6PC1, SLC22A10, HGD, DPYS, ACSM5, C4BPB, SLC22A7, ORM2, KNG1

Set: Carbamoyl phosphate synthetase 1 deficiency
